GO term: DNA hairpin binding
Species: Macaca mulatta
Database: Gene Ontology annotations
Description: Binding to a DNA region containing a hairpin. A hairpin structure forms when a DNA strand folds back on itself and intrachain base pairing occurs between inverted repeat sequences.
Identifier: GO:0032448
Parent terms: is a DNA secondary structure binding
Aspect: molecular function
Evidence codes: IEA electronic annotation; ISS sequence or structural similarity

Genes annotated directly (1):
- NR0B1 (nuclear receptor subfamily 0 group B member 1): enables, IEA; ISS
